Relations of Homo sapiens LHFPL6 in curated interaction databases, through Pathway Commons

LHFPL6 interacts with ANKRD13D (BioGRID) [PMID 33961781]; ATP13A3 (BioGRID) [PMID 33961781]; BSCL2 (BioGRID) [PMID 33961781]; IFITM3 (BioGRID) [PMID 33961781]; PTRH2 (BioGRID) [PMID 33961781]; TNFRSF10C (BioGRID) [PMID 33961781].